Transcription factor: HOXD9 (homeobox D9)
Organism: Homo sapiens
Source: TFLink, small- and large-scale evidence

Targets (3):
HOXD9, AJUBA, CDH1
